DG(20:3n9/0:0/20:2n6)
Homo sapiens, Harmonizome dataset HMDB Metabolites of Enzymes

Link: http://www.hmdb.ca/metabolites/HMDB56239
Set type: metabolite
Association: protein-metabolite associations by manual literature curation
Measurement: association by literature curation

Genes (108):
AGK, AKAP13, ARAF, ARHGAP29, ARHGAP45, ARHGEF2, ARHGEF28, AWAT1, AWAT2, BRAF, CDC42BPA, CDC42BPB, CDC42BPG, CDIPT, CDS1, CDS2, CEL, CHPT1, CIT, DAGLA, DAGLB, DEF8, DGAT1, DGAT2, DGAT2L6,
DGKA, DGKB, DGKD, DGKE, DGKG, DGKH, DGKI, DGKK, DGKQ, GAL3ST1, GMIP, KSR1, KSR2, LIPC, LIPE, LIPF, LIPG, LPL, MOGAT1, MOGAT2, MOGAT3, MYO9B, PCYT1A, PGS1, PITPNM1,
PLCB1, PLCB2, PLCB3, PLCB4, PLCD1, PLCD3, PLCD4, PLCE1, PLCG1, PLCG2, PLCH1, PLCH2, PLCZ1, PLEKHM1, PLEKHM3, PLPP1, PLPP2, PLPP3, PNLIP, PNLIPRP1, PNLIPRP2, PNLIPRP3, PNPLA2, PNPLA3, PNPLA4,
PRKCA, PRKCB, PRKCD, PRKCE, PRKCG, PRKCH, PRKCI, PRKCQ, PRKCZ, PRKD1, PRKD2, PRKD3, RAF1, RAPGEF2, RASGRP1, RASGRP2, RASGRP4, RASSF1, ROCK1, ROCK2, SGMS1, SGMS2, SLC27A1, STAC3, TNS2,
TRPC3, TRPC6, TRPC7, UNC13A, UNC13B, UNC13C, VAV2, VAV3
